Organism: Macaca mulatta
Source: Gene Ontology annotations
Aspect: biological process
Evidence codes: IEA electronic annotation

Genes annotated directly (2):
- KLHL3 (kelch like family member 3): involved in, IEA
- WNK4 (WNK lysine deficient protein kinase 4): involved in, IEA

Further genes annotated to more specific terms (1):
PKD1

GO term: distal tubule morphogenesis
The process in which the anatomical structures of a distal tubule are generated and organized. The distal tubule is a nephron tubule that begins at the macula densa and extends to the connecting tubule.
Identifier: GO:0072156
Parent terms: is a nephron tubule morphogenesis; part of distal tubule development
Child terms with annotated genes: metanephric distal tubule morphogenesis (1)
